Disease: Gram-Positive Bacterial Infections
Species: Rattus norvegicus
Database: Rat Genome Database disease ontology annotations
Description: Infections caused by bacteria that retain the crystal violet stain (positive) when treated by the gram-staining method.
Identifier: DOID:9002823
Synonyms: Gram-Positive Bacterial Infection
Parent terms: is a bacterial infectious disease
Child terms with annotated genes: listeriosis (18); Actinomycetales Infections (182); Bacillaceae Infections (8); Clostridium Infections (5); Streptococcal Infections (95); Staphylococcal Infections (33)
Evidence codes: ISO sequence orthology

Genes annotated directly (3):
- Icos (inducible T-cell co-stimulator): ISO PMID:12421962
- Rnase3 (ribonuclease A family member 3): ISO from CTD PMID:21696142
- Tlr2 (toll-like receptor 2): ISO PMID:18354210

Further genes annotated to more specific terms (257):
Sppl2a Il15ra Spp1 Plaur Lcn2 Atf3 Atm Cftr RT1-CE16 Bax Pdcd1lg2 Socs1 Ifnar1 Tnfsf15 Tlr10 Cyp2b3 Il4 Gstt1 Ace Ripk2 Il1rl1 Vcam1 Ada Tnf Akt1
Inhba Il6 Batf2 Batf3 Lef1 Ccr5 Slc6a14 Rorc Fn1 Cysltr2 Dusp14 Comt Aqp4 Mmp7 Twist1 Ereg Ddit3 Pik3cg C3 Zeb2 Nrg1 Cfh Rora Ifng Sele
Hp Cd86 Mill1 Ptpn11 Csf3 Il1a Ifngr2 Alox5 Nfkbia Tnfsf8 Nos2 Crhr1 Egfr Il17a Tirap RT1-Db1 Vdr Tap1 Irak4 Mt1a Il23r Cxcl11 RT1-Ba Il12b Ciita
Il27ra C1r Has1 Clec4m Lrrk2 Il2 Gzma Tf Il33 Lepr Zeb1 Camp Cybb Tlr8 Jun Il1rn Ccr2 Mapk3 Srebf2 Cyp2c6 Itgb2 F2 Cyp27b1 Col1a1 Crp
Asap1 Ikbkg Sirt1 Pik3cd Mir21 Nat2 Mif Il10 RT1-CE15 Fcgr1a Il18 Cish Irgm Havcr2 Cxcl10 Tlr1 Igf1 Cd40lg Acta2 Mmp9 C5 Elane Cd163 Il1r1 Ccdc88b
Pten Mapk1 Cd8a Tnfrsf1b Gc Marco Mir30a Snai1 Cd1d1 Ccl4 Cxcl6 Cd36 Cebpb Sftpd Cd209d Sp110 Nod2 Sftpb Ido1 Mir155 Trem1 Cysltr1 Kir3dl1 Mir146a RT1-Hb-ps1
Il15 RT1-Bb Gbe1 Rela Sting1 Cd274 Antxr2 Ccdc122 Mt2 Adam17 Chit1 Rab32 Gapdh Mx1 Ccl1 Tnfrsf8 Crhr2 Parl Aoc3 Il22 Adipoq Irf1 Coro1a Stat1 Ccl22
Lgals3 Gbp5 Il27 Lamp1 Il1b Tlr4 Il13 Cbs Mbl2 Nfe2l2 Ptpn22 Abcb1a Defb4 Ncr1 Pdcd1 Flg Icam1 Asip Cd209c Lta Slc11a1 Ifngr1 Klrk1 Card11 Gstm1
Ltf Stat2 Il23a Isg15 Tap2 Mmp8 Ptgdr2 Cfb Tbx21 Il6r Chi3l1 Serpinf1 Kit Itih4 Btk Defb5 Mrc1 Cd14 Ccl5 Ripk3 Foxp3 Cxcl9 Ntrk2 Masp2 Il4r
Cxcl1 Tnc Irak1 Ccl2 Irak3 Aicda Cyld Btnl2 Otulin Gsn Col3a1 Xrn1 Lep Serping1 Hmox1 Cxcl2 Lgals9 Ccl19 Ager Rnasel Ggt1 Tlr6 Mmp3 Il12rb1 Prkn
Sftpa1 Lacc1 Gpa33 Mmp2 Il17f Tlr9 Il17d
